Relations of Homo sapiens CCL22 in MSigDB transcription factor motif sets, through Pathway Commons

CCL22 has its expression controlled by JUN; PAX2; TCF3.